# metal ion transport (GO:0030001)

Organism: Caenorhabditis elegans
Source: WormEnrichr library GO Biological Process AutoRIF
Set type: genes linked to the term through PubMed papers that mention both

Genes (53):
acd-1, aex-2, asp-4, cdf-2, cebp-1, ced-13, ced-3, ced-9, clp-9, cmk-1, crt-1, daf-11, daf-16, deg-1, dlk-1, egl-1, egl-19, elo-2, fln-1, gar-3, inx-12, inx-19, itr-1, kin-1, lfe-2,
mel-11, ncs-4, ncs-5, ncs-7, nlp-40, nmy-1, odr-3, osm-9, pbo-4, shl-1, skn-1, slo-1, slo-2, smf-1, smf-2, smf-3, snt-2, spe-8, spi-1, stl-1, tax-2, tax-4, tra-3, ttm-1, unc-1,
unc-2, unc-68, unc-9
